Organism: Drosophila melanogaster
Source: Gene Ontology annotations
Aspect: biological process
Evidence codes: IBA biological aspect of ancestor

Genes annotated directly (3):
- CG3176 (uncharacterized protein): involved in, IBA
- CG13373 (uncharacterized protein): involved in, IBA
- CG32817 (uncharacterized protein): involved in, IBA

GO term: T cell receptor signaling pathway
The series of molecular signals initiated by the cross-linking of an antigen receptor on a T cell.
Identifier: GO:0050852
Synonyms: T lymphocyte receptor signaling pathway; T lymphocyte receptor signalling pathway; T-cell receptor signaling pathway; T-cell receptor signalling pathway; T-lymphocyte receptor signaling pathway; T-lymphocyte receptor signalling pathway
Parent terms: is a antigen receptor-mediated signaling pathway
